Organism: Homo sapiens
Source: Harmonizome dataset DisGeNET Gene-Phenotype Associations
Set type: phenotype
Association: gene-phenotype associations curated from genetic association studies
Measurement: genetic association by data aggregation from genome-wide association and other genetic association studies

Genes (9):
- ADRB2 (adrenoceptor beta 2)
- ACHE (acetylcholinesterase (Yt blood group))
- SCN8A (sodium voltage-gated channel alpha subunit 8)
- CHRM4 (cholinergic receptor muscarinic 4)
- ADORA2A (adenosine A2a receptor)
- ATP7A (ATPase copper transporting alpha)
- TRH (thyrotropin releasing hormone)
- CYP2D6 (cytochrome P450 family 2 subfamily D member 6 (gene/pseudogene))
- HTR1A (5-hydroxytryptamine receptor 1A)

Gene list: Continuous Tremor
Link: https://www.disgenet.org/browser/0/1/0/C0234371
